INADL
Homo sapiens, Harmonizome dataset Pathway Commons Protein-Protein Interactions

InaD-like (Drosophila). This gene encodes a protein with multiple PDZ domains. PDZ domains mediate protein-protein interactions, and proteins with multiple PDZ domains often organize multimeric complexes at the plasma membrane. This protein localizes to tight junctions and to the apical membrane of epithelial cells. A similar protein in Drosophila is a scaffolding protein which tethers several members of a multimeric signaling complex in photoreceptors. [provided by RefSeq, Jul 2008] (NCBI Entrez Gene Database, 10207)

Link: http://www.ncbi.nlm.nih.gov/gene/10207
Set type: interacting protein
Association: protein-protein associations from low-throughput or high-throughput protein-protein interaction data
Measurement: association by data aggregation

Genes (257):
ADGRB1, AFDN, ALDH18A1, ALG13, ALMS1, AMER1, AMOT, AMOTL1, AMOTL2, ANAPC1, ANAPC5, ANKRD26, APC, ARHGAP17, ARHGEF11, ARID1A, ARID1B, ASIC3, ATP5IF1, BAG2, BAG5, BCL9L, CACNG2, CADM1, CASK,
CCDC138, CCDC77, CCDC85C, CCDC88C, CCP110, CEP152, CEP192, CEP295, CEP72, CEP85, CEP89, CGN, CLDN1, CLIP1, CNKSR2, CNTROB, COPS5, CPAP, CPEB4, CPVL, CRB1, CRB3, CRIPT, CSPP1, CTNNB1,
CUL1, CUL2, CUL3, CUL4A, CUL4B, CUL7, CYLD, DAPK1, DCAF7, DDB1, DDB2, DDX18, DLG1, DPF2, DYNLL1, ECPAS, EIF4ENIF1, ENTR1, EPB41L2, ERC1, ERP44, F2RL2, FASN, FBXL16, FBXO46,
FUBP3, GIGYF1, GLMN, GLS2, GON7, GRIN2A, GRIN2B, GRIN2C, GRIN2D, GRIP1, GUCY1A2, GUCY1B1, HDAC6, HELZ, HNF1A, HNF4A, HSPA4, HSPA4L, HSPH1, HYOU1, IGF2BP2, JCAD, KCNA4, KCNJ10, KCNJ15,
KCNJ2, KIAA0753, KIAA1549, KIAA1671, KIF1B, KIF7, KIFBP, KIRREL1, KLHL42, LAGE3, LATS1, LATS2, LETM1, LIMD1, LIN7A, LIN7C, LNX2, LONP1, LRCH2, LZTS2, MAGI1, MAPK12, MCMBP, MIA3, MIPOL1,
MOB1A, MPDZ, MPHOSPH9, MPP2, MPP7, MYH10, NCKAP5L, NEDD8, NF2, NHERF2, NIN, NINL, NIPSNAP1, NIPSNAP2, NLGN2, NME2, NME7, NOTCH1, NOTCH2, NUP160, NUP43, NYNRIN, OFD1, OSGEP, PAK4,
PALM2AKAP2, PALS1, PALS2, PARD3, PARD6A, PAX6, PCM1, PDLIM7, PDZD11, PHLDB2, PIBF1, PIP4K2B, PKP4, PLEKHA1, PLEKHA5, PLEKHA7, PLEKHG1, PLOD1, PNMA2, PPFIA1, PPFIBP1, PPP1CA, PPP1R12A, PPP1R13B, PPP2R1A,
PPP2R2A, PRDM16, PRKCA, PRKCI, PSMC3, PSMD9, PTPN13, PTPN14, PUM1, PXDC1, RAB35, RADIL, RAE1, RAPGEF2, RAPGEF6, RASAL2, RASSF8, RBM15, RBX1, RCN2, SAV1, SCN4A, SCN5A, SEC16A, SIPA1L1,
SIPA1L2, SIPA1L3, SKP1, SKP2, SLC20A1, SMARCD1, SMS, SNRPD2, SNTB1, SNTB2, SORBS1, SPICE1, SSX2IP, STK3, STK4, STUB1, STXBP4, SUMO1, SUMO2, TANC2, TBK1, TBKBP1, TCHP, TEAD1, TEAD3,
TJP1, TJP2, TJP3, TNRC6A, TNRC6B, TP53BP2, TP53RK, TPRKB, TRAPPC10, TRAPPC14, TRAPPC3, TRAPPC9, TRIM27, TRIM37, TUBB2A, TUBB6, TUBGCP2, UBC, UNK, USP54, USP9X, UTRN, WBP2, WWC1, XPR1,
YAP1, YWHAB, YWHAE, YWHAG, YWHAH, YWHAQ, YWHAZ
